GO term: cellular response to temperature stimulus
Species: Candida albicans SC5314
Database: Gene Ontology annotations
Description: Any process that results in a change in state or activity of a cell (in terms of movement, secretion, enzyme production, gene expression, etc.) as a result of a temperature stimulus.
Identifier: GO:0071502
Synonyms: cellular response to thermal stimulus
Parent terms: is a response to temperature stimulus
Aspect: biological process
Evidence codes: IDA direct assay; IEA electronic annotation

Genes annotated directly (3):
- ALS4 (Als4p): acts upstream of or within, IDA PMID:21602216
- NRP1 (Nrp1p): acts upstream of or within, IEA
- PIR1 (beta-1,3-glucan linked protein): acts upstream of or within, IDA PMID:21602216
